Organism: Drosophila melanogaster
Source: TFLink, small- and large-scale evidence

Targets (14):
CG10747, CG34126, CG34126-RB, CG8892, chn, eIF2Bbeta, Glyp, PlexA, plexA-RB, Pyroxd1, Rme-8, Rme-8-RA, Sox102F, Ugalt

Transcription factor: Dmel\CG4318 (uncharacterized protein)
